Kinase: PRKD2 (protein kinase D2)
Organism: Homo sapiens
Source: KEA3, HIPPIE library
Content: binding partners from HIPPIE

Interacting proteins (54):
ARFIP1, ARPC5, CASK, CDK10, CSNK1A1, CSNK1D, CSNK1E, DOCK5, DST, GLRX3, GML, GORASP1, GRIP1, HDAC4, HDAC5, HDAC7, HEY1, HSP90AA1, HSP90AB1, IFNAR1, IL13RA2, KALRN, LNPEP, MTF2, MYH9,
MYLK, NGDN, NGRN, NTRK1, PDLIM7, PFDN1, PHYHIP, PRKD2, PRKD3, PSG3, PTPN3, RAE1, RARB, RFFL, RRBP1, RXRA, SEC23IP, SKP2, SMAD1, SMAD9, SNRNP70, ST8SIA4, SYT2, TGOLN2, TPSB2,
TSC22D4, XPO1, YWHAH, YWHAQ
